RNF122 (Homo sapiens): relations recorded in MSigDB transcription factor motif sets

RNF122 has its expression controlled by BPTF; ETS2; FOXO4; LEF1; PAX2; PITX2; PRRX2; RUNX2; TCF3; VSX1.